Organism: Danio rerio
Source: Gene Ontology annotations
Aspect: cellular component
Evidence codes: IBA biological aspect of ancestor

Genes annotated directly (1):
- atg14 (autophagy related 14): is active in, IBA

GO term: extrinsic component of phagophore assembly site membrane
The component of the phagophore assembly site membrane consisting of gene products and protein complexes that are loosely bound to one of its surfaces, but not integrated into the hydrophobic region.
Identifier: GO:0097632
Synonyms: extrinsic to phagophore assembly site membrane
Parent terms: is a extrinsic component of organelle membrane; part of phagophore assembly site membrane
